# Kallmann syndrome

Organism: Homo sapiens
Source: Rat Genome Database disease ontology annotations
Evidence codes: EXP inferred from experiment; IAGP association of genotype and phenotype; ISS sequence or structural similarity

A hypogonadotropic hypogonadism with a defective sense of smell (anosmia or hyposmia).

Genes annotated directly (8):
- WDR11 (WD repeat domain 11): ISS from MouseDO
- TCF12 (transcription factor 12): IAGP from ClinVar PMID:25741868
- FGFR1 (fibroblast growth factor receptor 1): EXP from CTD; IAGP from ClinVar PMID:25741868
- ANOS1 (anosmin 1): EXP from CTD; IAGP from ClinVar PMID:11297579; IAGP from ClinVar PMID:17576681; 1 more
- SRA1 (steroid receptor RNA activator 1): IAGP from ClinVar
- SOX10 (SRY-box transcription factor 10): IAGP PMID:23643381; ISS from MouseDO
- PNPLA6 (patatin like domain 6, lysophospholipase): IAGP from ClinVar PMID:25741868
- SPRY4 (sprouty RTK signaling antagonist 4): IAGP from ClinVar PMID:25741868

Genes annotated directly: EXP from CTD (4):
PROKR2 PROK2 CHD7 FGF8

Identifier: DOID:3614
Synonyms: anosmic hypogonadism; anosmic hypogonadisms; anosmic idiopathic hypogonadotropic hypogonadism; De Morsier-Kallman's syndrome; dysplasia olfactogenitalis of De Morsier; familial hypogonadism with anosmia
Parent terms: is a hypogonadotropic hypogonadism; is a syndrome; is a genetic disease; is a 46, XY Disorders of Sex Development
Child terms with annotated genes: hypogonadotropic hypogonadism 4 with or without anosmia (1); hypogonadotropic hypogonadism 2 with or without anosmia (2); hypogonadotropic hypogonadism 3 with or without anosmia (1); hypogonadotropic hypogonadism 1 with or without anosmia (1); Hypogonadotropic Hypogonadism and Anosmia, Autosomal Dominant (1)
